Abnormal Amniotic Cavity Morphology MP:0011199
Mus musculus, Enrichr library MGI Mammalian Phenotype Level 4 2024

Set type: genes associated with a phenotype
Resource: http://www.informatics.jax.org/

Genes (12):
- Afdn (afadin, adherens junction formation factor)
- Axin1 (axin 1)
- Bmp4 (bone morphogenetic protein 4)
- Cep20 (centrosomal protein 20)
- Ddx11 (DEAD/H box helicase 11)
- Htt (huntingtin)
- Nr5a2 (nuclear receptor subfamily 5, group A, member 2)
- Pagr1a (PAXIP1 associated glutamate rich protein 1A)
- Spring1 (SREBF pathway regulator in golgi 1)
- Suz12 (SUZ12 polycomb repressive complex 2 subunit)
- Tln1 (talin 1)
- WASH2P
